# gga-miR-1770

Organism: Gallus gallus
Source: miRDB v6.0
Method: targets predicted by MirTarget, scored from 50 to 100; a score above 80 is most likely real

Predicted targets, score 80 to 90 (3):
- ACTR2 (ARP2 actin related protein 2)
- GSPT2 (G1 to S phase transition 2)
- RWDD3 (RWD domain containing 3)
